# transferase complex

Organism: Saccharomyces cerevisiae S288C
Source: Gene Ontology annotations
Aspect: cellular component
Further genes annotated only to more specific terms: 472
Evidence codes: IDA direct assay

A protein complex capable of catalyzing the transfer of a group, e.g. a methyl group, glycosyl group, acyl group, phosphorus-containing, or other groups, from one compound (generally regarded as the donor) to another compound (generally regarded as the acceptor).

Genes annotated directly (2):
- ATG12 (Atg12p): part of, IDA PMID:11897782
- ATG5 (Atg5p): part of, IDA PMID:11897782

Identifier: GO:1990234
Parent terms: is a catalytic complex
Child terms with annotated genes: 1,3-beta-D-glucan synthase complex (5); ubiquitin ligase complex (100); EKC/KEOPS complex (5); glycosylphosphatidylinositol-N-acetylglucosaminyltransferase (GPI-GnT) complex (6); palmitoyltransferase complex (8); alpha,alpha-trehalose-phosphate synthase complex (UDP-forming) (4); acetolactate synthase complex (2); CAAX-protein geranylgeranyltransferase complex (2); glycine cleavage complex (4); protein farnesyltransferase complex (2); Rab-protein geranylgeranyltransferase complex (4); oligosaccharyltransferase complex (9); riboflavin synthase complex (1); ubiquitin conjugating enzyme complex (6); mannosyltransferase complex (20); polyprenyl diphosphate synthase complex (4); Atg12-Atg5-Atg16 complex (3); methyltransferase complex (22); GPI-anchor transamidase complex (5); oxoglutarate dehydrogenase complex (5); transferase complex, transferring phosphorus-containing groups (187); inositol phosphoceramide synthase complex (3); SUMO ligase complex (12); 2-(3-amino-3-carboxypropyl)histidine synthase complex (2); geranylgeranyltransferase-III complex (2); acetyltransferase complex (64); sulfurtransferase complex (4); UBR1-RAD6 ubiquitin ligase complex (2); MUB1-RAD6-UBR2 ubiquitin ligase complex (3); RAD6-UBR2 ubiquitin ligase complex (2); RSP5-BUL ubiquitin ligase complex (4)
